Compounds and their targets, DGIdb
Organism: Homo sapiens

DG-051: LTA4H (inhibitor; GuideToPharmacology)
LYS006: LTA4H (inhibitor; GuideToPharmacology)
SC-22716: LTA4H (inhibitor; GuideToPharmacology)
LTB 019: LTB4R (TTD)
20-HYDROXY-LTB4: LTB4R (agonist; GuideToPharmacology)
12R-HETE: LTB4R (agonist; GuideToPharmacology)
AMELUBANT: LTB4R (inhibitor; ChEMBL, TTD)
[3H]CGS23131: LTB4R (inhibitor; GuideToPharmacology)
RO5101576: LTB4R (inhibitor; GuideToPharmacology)
BIIL 260: LTB4R (inhibitor; GuideToPharmacology)
CP105696: LTB4R (inhibitor; GuideToPharmacology)
SC-41930: LTB4R (inhibitor; GuideToPharmacology)
U75302: LTB4R (inhibitor; GuideToPharmacology)
ONO-4057: LTB4R (inhibitor; GuideToPharmacology)
[3H]LTB4: LTB4R2 (GuideToPharmacology); LTB4R (agonist; GuideToPharmacology)
BIOMED 101: LTB4R2 (TTD); LTB4R (TTD)
CP-195543: LTB4R2 (agonist, inhibitor; ChEMBL, GuideToPharmacology); LTB4R (inhibitor; ChEMBL, GuideToPharmacology, TTD)
12-HYDROXYHEPTADECATRIENOIC ACID: LTB4R2 (agonist; GuideToPharmacology)
12-EPI LTB4: LTB4R2 (agonist; GuideToPharmacology)
15S-HETE: LTB4R2 (agonist; GuideToPharmacology)
CAY10583: LTB4R2 (agonist; GuideToPharmacology)
12S-HETE: LTB4R2 (agonist; GuideToPharmacology)
LTB4: LTB4R2 (agonist; GuideToPharmacology, TTD); LTB4R (agonist; GuideToPharmacology, TTD)
NOMACOPAN: LTB4R2 (inhibitor; ChEMBL); LTB4R (inhibitor; ChEMBL); C5 (inhibitor; ChEMBL)
ZK-158252: LTB4R2 (inhibitor; GuideToPharmacology)
LY255283: LTB4R2 (inhibitor; GuideToPharmacology); LTB4R (inhibitor; GuideToPharmacology)
HCBE-11: LTBR (agonist; ChEMBL, TTD)
US20160326143, 28: LTC4S (TTD)
US20160326143, 3: LTC4S (TTD)
US20160326143, 50: LTC4S (TTD)
US20160326143, 38: LTC4S (TTD)
AZD9898: LTC4S (inhibitor; GuideToPharmacology)
EXAMPLE 36 [WO2016177845]: LTC4S (inhibitor; GuideToPharmacology)
TK05: LTC4S (inhibitor; GuideToPharmacology)
COMPOUND 39 [PMID: 23623673]: LTC4S (inhibitor; GuideToPharmacology); PTGES (inhibitor; GuideToPharmacology)
BACITRACIN: LTF (NCI); PRL (NCI); IDE (TTD)
HLF 1-11: LTF (TTD)
TALACTOFERRIN ALFA: LTF (TTD)
PARECOXIB: LTF (TTD); PTGS2 (inhibitor; ChEMBL, TdgClinicalTrial)
NEOCEPTIN-3: LY96 (agonist; GuideToPharmacology); TLR4 (agonist; GuideToPharmacology)
